Organism: Homo sapiens
Source: Harmonizome dataset GO Biological Process Annotations 2025
Set type: biological process
Association: gene-biological process associations from curated gene annotations
Measurement: association by literature curation

Genes (71):
- ABCC9 (ATP binding cassette subfamily C member 9)
- ACE2 (angiotensin converting enzyme 2)
- ADORA3 (adenosine A3 receptor)
- AGXT (alanine--glyoxylate aminotransferase)
- ANK2 (ankyrin 2)
- APELA (apelin receptor early endogenous ligand)
- APLN (apelin)
- ATP1A2 (ATPase Na+/K+ transporting subunit alpha 2)
- ATP2A1 (ATPase sarcoplasmic/endoplasmic reticulum Ca2+ transporting 1)
- ATP2A2 (ATPase sarcoplasmic/endoplasmic reticulum Ca2+ transporting 2)
- ATP2A3 (ATPase sarcoplasmic/endoplasmic reticulum Ca2+ transporting 3)
- ATP2B1 (ATPase plasma membrane Ca2+ transporting 1)
- ATP2B3 (ATPase plasma membrane Ca2+ transporting 3)
- ATP2B4 (ATPase plasma membrane Ca2+ transporting 4)
- BMP10 (bone morphogenetic protein 10)
- CACNA1C (calcium voltage-gated channel subunit alpha1 C)
- CACNA1H (calcium voltage-gated channel subunit alpha1 H)
- CALM1 (calmodulin 1)
- CALM2 (calmodulin 2)
- CALM3 (calmodulin 3)
- CAMK2D (calcium/calmodulin dependent protein kinase II delta)
- CAV3 (caveolin 3)
- CELF2 (CUGBP Elav-like family member 2)
- CORIN (corin, serine peptidase)
- CYP2J2 (cytochrome P450 family 2 subfamily J member 2)
- DES (desmin)
- DMPK (DM1 protein kinase)
- FOXN4 (forkhead box N4)
- FPGT-TNNI3K (FPGT-TNNI3K readthrough)
- FXYD1 (FXYD domain containing ion transport regulator 1)
- GJA5 (gap junction protein alpha 5)
- GSK3A (glycogen synthase kinase 3 alpha)
- HCN4 (hyperpolarization activated cyclic nucleotide gated potassium channel 4)
- HRC (histidine rich calcium binding protein)
- HSPB7 (heat shock protein family B (small) member 7)
- KCND2 (potassium voltage-gated channel subfamily D member 2)
- KCND3 (potassium voltage-gated channel subfamily D member 3)
- KCNE5 (potassium voltage-gated channel subfamily E regulatory subunit 5)
- KCNIP1 (potassium voltage-gated channel interacting protein 1)
- KCNIP2 (potassium voltage-gated channel interacting protein 2)
- KCNJ12 (potassium inwardly rectifying channel subfamily J member 12)
- KCNQ1 (potassium voltage-gated channel subfamily Q member 1)
- MEF2A (myocyte enhancer factor 2A)
- MYH6 (myosin heavy chain 6)
- NANOS1 (nanos C2HC-type zinc finger 1)
- NKX2-5 (NK2 homeobox 5)
- P2RX4 (purinergic receptor P2X 4)
- PDE4D (phosphodiesterase 4D)
- PLN (phospholamban)
- PRKCA (protein kinase C alpha)
- RNF207 (ring finger protein 207)
- RYR2 (ryanodine receptor 2)
- S100A1 (S100 calcium binding protein A1)
- SCN10A (sodium voltage-gated channel alpha subunit 10)
- SCN1B (sodium voltage-gated channel beta subunit 1)
- SCN2B (sodium voltage-gated channel beta subunit 2)
- SCN4B (sodium voltage-gated channel beta subunit 4)
- SLC4A3 (solute carrier family 4 member 3)
- SLC8A1 (solute carrier family 8 member A1)
- SLC8A2 (solute carrier family 8 member A2)
- SLC8A3 (solute carrier family 8 member A3)
- SMAD7 (SMAD family member 7)
- SPTBN4 (spectrin beta, non-erythrocytic 4)
- TBX2 (T-box transcription factor 2)
- TGFB2 (transforming growth factor beta 2)
- TH (tyrosine hydroxylase)
- TMEM65 (transmembrane protein 65)
- TMIGD3 (transmembrane and immunoglobulin domain containing 3)
- TNNT2 (troponin T2, cardiac type)
- TPM1 (tropomyosin 1)
- TRPC1 (transient receptor potential cation channel subfamily C member 1)

Set: regulation of heart contraction
Any process that modulates the frequency, rate or extent of heart contraction. Heart contraction is the process in which the heart decreases in volume in a characteristic way to propel blood through the body. (Gene Ontology, GO_0008016)
Link: http://amigo.geneontology.org/amigo/term/GO:0008016
